Organism: Gallus gallus
Source: miEAA, miRBase Cluster precursor

microRNAs (3):
- gga-mir-182
- gga-mir-183
- gga-mir-96

microRNA set: chr1 843232 844459
